Plasmacytoid dendritic cell(pDC), Lymph node
Mus musculus, CellMarker 2.0

Cell Ontology: CL:0000784
Papers: Single-Cell Analysis of Diverse Pathogen Responses Defines a Molecular Roadmap for Generating Antigen-Specific Immunity. Cell systems 2019 (PMID 30772378)
Tissue: Lymph node
Condition: normal

Marker genes (3):
- Ccr9 (C-C motif chemokine receptor 9): experiment (PMID 30772378)
- Ly6d (lymphocyte antigen 6 family member D): experiment (PMID 30772378)
- Siglech (sialic acid binding Ig-like lectin H): experiment (PMID 30772378)
